# CHL1 SKIN

Organism: Homo sapiens
Source: Enrichr library Cancer Cell Line Encyclopedia
Set type: genes highly expressed in a cancer cell line relative to other lines
Resource: https://portals.broadinstitute.org/ccle/home

Genes (223):
ABCA8, ABCB4, ACRV1, ACTL8, ADAM23, ADARB2, ADCY2, ADRA1B, AK8, ALX1, AMER2, ANKRD29, ANKRD54, ANKS1B, ARHGEF10L, ATP6V0A4, B3GAT1, B3GNT7, BAALC, BARX2, BCAS1, BIN3, C1orf105, C2orf72, C9orf72,
CADM4, CALN1, CARNS1, CD96, CDH19, CDK18, CHADL, CHL1, CHRM1, CHRM5, CLDN11, CLEC12B, CMTM5, CNDP1, CNP, CNST, CNTN6, CNTNAP2, COL11A1, COL11A2, COL14A1, COL9A1, CREM, CRKL, CRYBB2,
CXCL12, CYYR1, DACT2, DIPK1C, DIRAS1, ENTREP2, ERN1, EXOC3L2, FAM124A, FAM135B, FAM20A, FAM216B, FAM9B, FARP2, FBXL21P, FGFRL1, FLJ39582, FLT1, FOXC2, FRMD7, FST, GABBR2, GABRG3, GAK, GALR1,
GAS7, GATA4, GATA5, GBX2, GNAL, GPR83, GRK5, GRM3, GSTA3, H1-9P, HAPLN4, HBQ1, HCCAT5, HS3ST2, IGFBP5, IGSF21, IL2RB, IPO8, ITGA9, ITIH5, KCNIP1, KIAA0319L, KLHL14, KLHL22, LCN10,
LDB2, LINC00312, LINC01588, LINC02905, LOC100127888, LOC100506165, LOC100506388, LOC100507351, LOC100507567, LOC386597, LRRC4B, LRRC8C-DT, LRRN1, LZTR1, MATN3, MERTK, MGC16025, MMP16, MOG, MPZ, MRO, MTMR9LP, MYRF, NACAD, NFASC,
NLGN4X, NOSTRIN, NPTX2, NR4A1, NTS, OCA2, OLFML2B, OLIG1, ONECUT1, OPCML, OTOGL, P2RY1, PABIR3, PARD3B, PATE2, PAX3, PAX9, PCDH18, PCDHB18P, PCDHB8, PCK1, PCYT1B, PDE3A, PDIA2, PDLIM3,
PDZRN4, PIEZO2, PLP1, PLXNB3, PMP2, PNLIP, PNLIPRP2, POLR2F, PRB1, PRIMA1, PRKAR1A, PTGDS, PTGS1, RAB3C, RAE1, RFTN2, RIMS1, RPS19BP1, RXRG, S100B, SCARA5, SCARF2, SCRG1, SEC14L4, SEMA4C,
SEZ6L, SGIP1, SGSM3, SIRT2, SLC24A3, SLC2A13, SLC35F3, SLC6A12, SLC7A2, SLC9A3, SLITRK2, SLITRK3, SLN, SNAP29, SORBS1, SOX10, SOX5, SOX8, SRGAP3, SSUH2, STAT5B, STXBP5, SYNDIG1, TCEAL7, TCF24,
TF, THAP7, TMEM132C, TMEM132D, TMEM163, TNFRSF19, TNFSF8, TNRC6C, TOMM22, TRIM48, TRIM58, TRPM3, TSPAN11, TTL, TTYH1, URI1, VASH1, WDR86, WSCD2, ZNF208, ZNF536, ZNF560, ZNF660
